PMC8986528-41586 2022 4598 MOESM6 ESM.xlsx-Fig 4h-LAS1L KD Upreg AR
Homo sapiens, Enrichr library Rummagene transcription factors

Study: PMC8986528
Set type: gene sets mined from supplementary tables of open-access papers
Resource: https://rummagene.com/

Genes (515):
ZNF771, NME2, CHST2, ADAMTSL3, PLXNA4, COL25A1, FOXA2, KIAA1549L, HOXA4, HOXB2, PTCHD1, COL8A1, ATP5MF, TMEM256, SGPP2, HOXB6, RTN4R, RTN4RL1, DPM3, ALDH1A2, ADARB2, RPL37AP8, SPHK1, RTN4RL2, IER5,
SLC17A7, NPPC, RPLP1, MAFA, CHGA, LINGO1, HAPLN3, HOXC5, ARHGAP6, PLXNC1, CDK5R2, DDAH2, HTR6, RPLP2, NPTX2, WDR83OS, ZNF524, INHBB, PCDHA11, RASL11A, MMP2, FZD8, GADD45G, ROMO1, SFRP5,
KISS1R, LRRC26, EPAS1, SOWAHB, CYP2J2, ITGA8, TCF24, NKX1-2, PPP1R14C, CELF5, ATP1B2, MDGA2, FAM174C, SLC30A3, RAB26, PAX2, RPL36, PGP, NCAN, NKAIN1, MEX3D, KCNC3, CLSTN2, TAL1, A4GALT,
LGI3, CYSRT1, PTPRO, ADAMTS7, CHST9, DGKK, ST3GAL1, TBXT, MICOS10, DBP, PDE2A, KCNS3, NPAS1, NEURL1B, OVCA2, IGDCC3, RPRM, PITX3, ATP1A3, THEM6, MYH11, LIPG, HIC1, FOLH1, CACNG7,
AKR1C3, FOXQ1, SPOCK1, CASTOR1, SLC30A2, GFRA2, PPAN, FBXL7, SLIT3, ZNF467, MZT2B, WNT3A, FAM163A, HBQ1, CYP4X1, MICB, HS3ST3A1, LMO3, EGFLAM, HS3ST6, FSTL4, CRTAC1, ROR2, AKR1C1, PRDM16,
CPS1, DLX1, SOX8, BCAN, CDH1, C2CD4A, IGSF9, HTR1D, TRIM47, NPDC1, FIBCD1, NME1, PRDM8, SYT7, MDGA1, PWWP3B, NRL, SNCB, RPS19, TSPAN11, CD70, RPS29, CACNA1G, ECI1, DSCAML1,
RAMP2, ADAM12, FAM43B, OSTN, VGLL2, HOXC12, EDA2R, F12, POLR2L, SP6, INPP5D, ESX1, TESC, NPB, HSPE1, MN1, CORO7, G0S2, FOXC2, UNC5A, CDH23, NRXN3, KCNB2, CRLF1, TUSC1,
FZD1, MTLN, FAM111A, TMEM160, FAM181B, NME1-NME2, POMC, BMP6, ADAMTS17, APOC1, CACNG5, KCNJ18, FLI1, FSCN1, BHLHE41, HOPX, WNT6, BBLN, KIF26B, SLC34A3, FREM1, ACTA2, KCNH3, CABP1, ATP5F1D,
SMTNL2, GOLGA7B, BMP3, CHODL, INSM1, TKTL1, ALOX5, OLIG1, ACAN, LRATD1, FNDC1, APCDD1, NOXO1, SCUBE1, ZSCAN18, ACYP2, PLPPR3, USH1G, NRXN1, MICA, COX8A, NPTXR, PCSK1N, MAN1C1, COMMD3,
MESP2, TMEM59L, FBLN7, SERPINE2, CXCL12, KCNK13, CITED4, WDR72, SP9, CBR3, RPS27, ANKRD9, RPS27A, ANTKMT, NPTX1, OAF, EFNA3, ZNF580, LUZP2, RPS23, PHLDA2, TNFSF9, PTMS, ABLIM3, HAGHL,
NTNG1, RBM24, SIX2, MATK, MCRIP2, MAFB, RPS21, NHLH2, FGD5, CDKN1A, DLL3, SCN4B, PAK5, SYNGR3, NRTN, SLC33A2, ST8SIA2, AMOT, CEBPA, NRG3, H2AJ, LHX9, ADGRG2, CNKSR2, CTXN1,
TMEM229A, PAQR4, CFD, FOSL1, NME3, NDUFA3, PTPN5, FAM131B, RPRML, TMEM200C, FOLH1B, NME2P1, LHX1, TMEM163, RPL13, CRACDL, TENM4, HCN4, PDE3A, NTRK2, MAL2, CHST8, ARHGAP33, ELFN1, ADGRA1,
ATP5ME, TRIM7, BHLHE23, COL15A1, RIPPLY3, ZBTB7C, FOXF1, ADAMTS8, LRFN5, NOG, GDF10, GDF15, TMEM37, EMX1, COPS9, KCTD12, PPAN-P2RY11, OLFML2B, TSHZ2, DNER, CHRNA4, MAT1A, UTF1, METRN, KRT10,
TLX3, EPOP, NRXN2, DTX4, PROK2, CNIH3, CPLX2, SLCO3A1, CAMK2N2, ADAT3, WNT7B, SLC8A2, BCL11B, KCNMA1, STUM, FOXD1, PDGFA, CYP4F22, CKB, TMEM258, NKX6-2, B3GAT1, C1QTNF4, MAMLD1, EPHB3,
HIGD2A, CYRIA, RUNX3, RGS9, SOX21, SEZ6L, SRPX, VAT1L, SCN1B, GSG1L, ATOH8, CACNA1H, NXPH4, FZD10, CXCR4, PTPRB, AKR1C4, TMEM158, H2AX, HES2, HOXC9, DRD2, H2AC25, NWD2, ESRRB,
CNFN, PRR15, NKX2-5, HS3ST3B1, PCDH19, ACP3, MMP15, ISM1, INAFM1, HOXC4, KCNJ12, OTP, OLFM1, NTN3, NR0B1, ADAMTS15, DBX2, KLF2, AGAP2, FEZ1, CDKN1C, NKX2-2, PLAC1, HOXB5, SERF2,
CCDC107, KCNA1, ARL2, ITGA9, PCDH10, KDR, PTRHD1, PET100, GABBR2, SYT2, SP5, CNTFR, AMPD3, DEPP1, PPP1R3G, FLRT2, NDUFB2, RPS15A, ST3GAL3, SERTM1, THBD, HPGD, DLX4, ABTB3, GABRD,
SLC9A9, FBXL16, LRRC10B, LMO2, EPHB1, FOXI3, VEGFC, XKR5, CHRM3, SHISA3, PLAU, C1QL1, TMEM121B, IER5L, PPDPF, AFF2, RPL27, ART5, NOTUM, RPL37A, IGFBP7, NDUFB1, NMUR2, WNT2B, IRX4,
GRM4, PRR5L, ISM2, SECTM1, HSD11B2, POU3F1, ADORA1, NT5E, NR5A1, BHLHE22, CCND1, CACNA1C, ANO1, SERINC2, RPL39, MZT2A, SNED1, CREG2, RPP25L, NGFR, PCK1, LMO1, ERG, EXOC3L1, CDH22,
RASD2, RPS28, ELFN2, AKR1C2, PCDH1, ADCY5, GAS6, INA, DCHS1, KLHL31, CLMP, KRTAP19-3, GREM2, CTU1, BATF3, HDAC9, PTGER2, SLC38A4, HIGD2B, KCNA6, TMEM132E, RPL28, MESP1, COL13A1, ZIC3,
RPL38, RIPPLY2, ANKRD34B, SNAI2, AGTR1, NHS, EFNA2, HRH3, PIP5KL1, DCLK3, ANKRD63, DLX2, NUDT8, SH3RF3, PRDM13
